Organism: Homo sapiens
Source: DSigDB
Evidence: PubChem bioassay activity

Targets (3):
- MITF (melanocyte inducing transcription factor)
- NFKB1 (nuclear factor kappa B subunit 1)
- STK33 (serine/threonine kinase 33)

Compound: cerulenin
